Organism: Mus musculus
Source: MSigDB 2026.2.Mm, Mammalian Phenotype Ontology

Members (19):
Axin1, Fgf10, Fkbp4, Inhba, Nmnat2, Gt(ROSA)26Sor, Nog, Olah, Ephb2, Trappc9, Trp53bp2, Hoxa13, Sp8, Gata5, Efnb2, Dact1, Fgfr2, Pou2af2, Htr3a

Gene list: MP_ABNORMAL_URETHRA_MORPHOLOGY
any structural anomaly of the fibromuscular tubular canal through which urine is discharged from the bladder to the exterior via the external urinary meatus; in males, the urethra is joined by the ejaculatory ducts and serves as a passageway for semen during ejaculation, as well as a canal for urine during voiding; in females, the urethra is shorter and emerges above the vaginal opening
Exact source: MP:0000537
